Organism: Mus musculus
Source: Mouse Genome Informatics, Mammalian Phenotype annotations of single-gene genotypes

Genes whose perturbation gives this phenotype (72):
- Cd28 (CD28 antigen): Cd28<tm1Mak>/Cd28<tm1Mak> PMID:7688139
- Tmem234 (transmembrane protein 234): Tmem234<tm1Lex>/Tmem234<tm1Lex>
- Ighg1 (immunoglobulin heavy constant gamma 1 (G1m marker)): Ighg1<tm1.1Pyu>/Ighg1<+> PMID:23423996; Ighg1<tm1.1Pyu>/Ighg1<tm1.1Pyu> PMID:23423996
- Inpp5d (inositol polyphosphate-5-phosphatase D): Inpp5d<el20>/Inpp5d<el20> PMID:21421839
- Adgrg3 (adhesion G protein-coupled receptor G3): Adgrg3<tm1Zgwg>/Adgrg3<tm1Zgwg> PMID:24113187
- Lck (lck proto-oncogene, Src family tyrosine kinase): Lck<tm1Mak>/Lck<tm1Mak> PMID:1579166
- Efhd2 (EF hand domain containing 2): Efhd2<tm1(KOMP)Vlcg>/Efhd2<tm1(KOMP)Vlcg> PMID:25092375
- Ash1l (ASH1 like histone lysine methyltransferase): Ash1l<Tn(pb-Act-RFP)1.AF0-180T25Zhu>/Ash1l<Tn(pb-Act-RFP)1.AF0-180T25Zhu> PMID:24012418
- Il13 (interleukin 13): Il13<tm1.1Anjm>/Il13<tm1.1Anjm> PMID:11591797; Il4/Il13<tm3Anjm>/Il4/Il13<tm3Anjm> PMID:11591797
- Fasl (Fas ligand): Fasl<gld>/Fasl<gld> PMID:6693832; Fasl<gld>/Fasl<gld> PMID:19794494; Fasl<tm1.1Ast>/Fasl<tm1.1Ast> PMID:19794494
- Cyld (CYLD lysine 63 deubiquitinase): Cyld<tm1.1Awai>/Cyld<tm1.1Awai> PMID:17923499
- Map3k8 (mitogen-activated protein kinase kinase kinase 8): Map3k8<tm1Tmat>/Map3k8<tm1Tmat> PMID:15372110
- Pdcd1lg2 (programmed cell death 1 ligand 2): Pdcd1lg2<tm1Shr>/Pdcd1lg2<tm1Shr> PMID:16358363
- Tank (TRAF family member-associated Nf-kappa B activator): Tank<tm1Aki>/Tank<tm1Aki> PMID:19668221
- Ccr1 (C-C motif chemokine receptor 1): Ccr1<tm1Cge>/Ccr1<tm1Cge> PMID:10587518
- Fyn (Fyn proto-oncogene, Src family tyrosine kinase): Fyn<tm1Sor>/Fyn<tm1Sor> PMID:1387588
- Tnip1 (TNFAIP3 interacting protein 1): Tnip1<tm1.1Pcoh>/Tnip1<tm1.1Pcoh> PMID:21606507
- Unc93b1 (unc-93 homolog B1, TLR signaling regulator): Unc93b1<tm1.1Kmiy>/Unc93b1<tm1.1Kmiy> PMID:21683627
- Rel (Rel proto-oncogene, NFKB subunit): Rel<tm1Brv>/Rel<tm1Brv> PMID:9529314
- Nos2 (nitric oxide synthase 2, inducible): Nos2<tm1Mrl>/Nos2<tm1Mrl> PMID:9886418
- Tyrobp (TYRO protein tyrosine kinase binding protein): Tyrobp<tm1Ttk>/Tyrobp<tm1Ttk> PMID:21727189
- Clec4a2 (C-type lectin domain family 4, member a2): Clec4a2<tm1.1Cfg>/Clec4a2<tm1.1Cfg> PMID:23118208
- Lax1 (lymphocyte transmembrane adaptor 1): Lax1<tm1Wz>/Lax1<tm1Wz> PMID:15843560
- Mavs (mitochondrial antiviral signaling protein): Mavs<tm1Aki>/Mavs<tm1Aki> PMID:20140199
- Flg (filaggrin): Flg<ft>/Flg<ft> PMID:19349982
- Tnfrsf21 (tumor necrosis factor receptor superfamily, member 21): Tnfrsf21<tm1Vmd>/Tnfrsf21<tm1Vmd> PMID:11714751; Tnfrsf21<tm1Ddy>/Tnfrsf21<tm1Ddy> PMID:12515813
- Igha (immunoglobulin heavy constant alpha): Igha<tm1Grh>/Igha<tm1Grh> PMID:10072491
- Ro60 (Ro60, Y RNA binding protein): Ro60<tm1Woln>/Ro60<tm1Woln> PMID:12788971; Ro60<tm1Woln>/Ro60<+> PMID:12788971
- Avpr1a (arginine vasopressin receptor 1A): Avpr1a<tm1Sbhu>/Avpr1a<tm1Sbhu> PMID:12576226
- Il17f (interleukin 17F): Il17f<tm1Cdon>/Il17f<tm1Cdon> PMID:18411338
- Cd69 (CD69 antigen): Cd69<tm1Fsm>/Cd69<tm1Fsm> PMID:10733501
- Jak1 (Janus kinase 1): Jak1<M1Mhda>/Jak1<+> PMID:23791841
- Il2ra (interleukin 2 receptor, alpha chain): Il2ra<tm1Dw>/Il2ra<tm1Dw> PMID:7584142
- Nipal3 (NIPA-like domain containing 3): Nipal3<tm1Pbfd>/Nipal3<tm1Pbfd> PMID:19738379
- Pkn1 (protein kinase N1): Pkn1<tm1Kik>/Pkn1<tm1Kik> PMID:23223530
- Il2 (interleukin 2): Il2<tm1Hor>/Il2<tm1Hor> PMID:7517363
- Zc3h12a (zinc finger CCCH type containing 12A): Zc3h12a<tm1Aki>/Zc3h12a<tm1Aki> PMID:19322177
- B3gnt5 (UDP-GlcNAc:betaGal beta-1,3-N-acetylglucosaminyltransferase 5): B3gnt5<tm1Nari>/B3gnt5<tm1Nari> PMID:20547865
- Ighm (immunoglobulin heavy constant mu): Ighm<tm1Che>/Ighm<tm1Che> PMID:9590224
- Ptpn22 (protein tyrosine phosphatase, non-receptor type 22 (lymphoid)): Ptpn22<tm1Achn>/Ptpn22<tm1Achn> PMID:14752163; Ptpn22<tm2Achn>/Ptpn22<tm2Achn> PMID:14752163; Ptpn22<tm1.1Kas>/Ptpn22<tm1.1Kas> PMID:21841778
- Dlk1 (delta like non-canonical Notch ligand 1): Dlk1<tm1Srba>/Dlk1<tm1Srba> PMID:18513163
- Sh2d1a (SH2 domain containing 1A): Sh2d1a<tm1Cpt>/Sh2d1a<tm1Cpt> PMID:15774582
- Tlr8 (toll-like receptor 8): Tlr8<tm1Vlcg>/Tlr8<tm1Vlcg> PMID:20811154
- Btla (B and T lymphocyte associated): Btla<tm1Kmm>/Btla<tm1Kmm> PMID:12796776
- Fas (Fas cell surface death receptor): Fas<tm1Osa>/Fas<tm1Osa> PMID:8700897; Fas<lpr>/Fas<lpr>; Fas<lpr>/Fas<lpr> PMID:11737079
- Ikzf3 (IKAROS family zinc finger 3): Ikzf3<tm1Kge>/Ikzf3<tm1Kge> PMID:9806640
- Bank1 (B cell scaffold protein with ankyrin repeats 1): Bank1<tm1Kuro>/Bank1<tm1Kuro> PMID:16546095
- Mbl1 (mannose-binding lectin (protein A) 1): Mbl1<tm1Rala>/Mbl1<tm1Rala> PMID:17404294
- Nfkb2 (nuclear factor of kappa light polypeptide gene enhancer in B cells 2, p49/p100): Nfkb2<tm2Brv>/Nfkb2<tm2Brv> PMID:9432976
- Il13ra2 (interleukin 13 receptor, alpha 2): Il13ra2<tm1Gru>/Il13ra2<tm1Gru> PMID:12642602
- Stat6 (signal transducer and activator of transcription 6): Stat6<tm1Jni>/Stat6<tm1Jni> PMID:9834104; Stat6<tm1Gru>/Stat6<tm1Gru> PMID:9500796
- Pstpip2 (proline-serine-threonine phosphatase-interacting protein 2): Pstpip2<Lupo>/Pstpip2<Lupo> PMID:16397132
- Tnfsf10 (tumor necrosis factor (ligand) superfamily, member 10): Tnfsf10<tm1Mjs>/Tnfsf10<tm1Mjs> PMID:12577054
- Ch25h (cholesterol 25-hydroxylase): Ch25h<tm1Rus>/Ch25h<tm1Rus> PMID:19805370
- Tnfrsf9 (tumor necrosis factor receptor superfamily, member 9): Tnfrsf9<tm1Byk>/Tnfrsf9<tm1Byk> PMID:12752681
- Il4ra (interleukin 4 receptor, alpha): Il4ra<tm1Sz>/Il4ra<tm1Sz> PMID:9380721; Il4ra<tm1Sz>/Il4ra<tm1Sz> PMID:9492006
- Il6st (interleukin 6 signal transducer): Il6st<tm1Thir>/Il6st<tm1Thir> PMID:10661409; Il6st<tm1Thir>/Il6st<tm1Thir> PMID:12370259
- Cd22 (CD22 antigen): Cd22<tm1Msn>/Cd22<tm1Msn> PMID:10209047
- Il4 (interleukin 4): Il4/Il13<tm3Anjm>/Il4/Il13<tm3Anjm> PMID:11591797; Il4<tm1Cgn>/Il4<tm1Cgn> PMID:9647229
- Hsd17b11 (hydroxysteroid (17-beta) dehydrogenase 11): Hsd17b11<Gt(OST237628)Lex>/Hsd17b11<Gt(OST237628)Lex>
- Il10 (interleukin 10): Il10<tm1Cgn>/Il10<tm1Cgn> PMID:10811896
- Nfatc1 (nuclear factor of activated T cells, cytoplasmic, calcineurin dependent 1): Nfatc1<tm1Glm>/Nfatc1<tm2Glm> PMID:9462518
- Gpr15lg (G protein coupled receptor 15 ligand): Gpr15lg<tm1Lex>/Gpr15lg<tm1Lex>
- Abcb1a (ATP-binding cassette, sub-family B member 1A): Abcb1a<tm1Bor>/Abcb1a<tm1Bor> PMID:9820555
- Lrrc8a (leucine rich repeat containing 8A VRAC subunit A): Lrrc8a<tm1.1Geha>/Lrrc8a<tm1.1Geha> PMID:24752297
- Ptprc (protein tyrosine phosphatase receptor type C): Ptprc<tm1Weis>/Ptprc<+> PMID:11163182; Ptprc<tm1Weis>/Ptprc<tm1Weis> PMID:11163182
- Il6 (interleukin 6): Il6<tm1Poli>/Il6<tm1Poli> PMID:8666893
- Hsd17b14 (hydroxysteroid (17-beta) dehydrogenase 14): Hsd17b14<tm1Lex>/Hsd17b14<tm1Lex>
- Fcgr2b (Fc receptor, IgG, low affinity IIb): Fcgr2b<tm1Ttk>/Fcgr2b<tm1Ttk> PMID:8552190
- Timd4 (T cell immunoglobulin and mucin domain containing 4): Timd4<tm1Wouy>/Timd4<tm1Wouy> PMID:20421466; Timd4<tm1Kuch>/Timd4<tm1Kuch> PMID:20368430
- Ccr7 (C-C motif chemokine receptor 7): Ccr7<tm1Rfor>/Ccr7<tm1Rfor> PMID:10520991
- Tcirg1 (T cell, immune regulator 1, ATPase, H+ transporting, lysosomal V0 protein A3): Tcirg1<tm1Utku>/Tcirg1<tm1Utku> PMID:15294947

Phenotype: increased IgG2a level
greater than normal immunoglobulin class G2a level
Identifier: MP:0008500
Parent terms: is a increased IgG2 level; is a abnormal IgG2a level
